Organism: Schizosaccharomyces pombe
Source: Gene Ontology annotations
Aspect: biological process
Evidence codes: IMP mutant phenotype

Genes annotated directly (1):
- dsk1 (SR protein-specific kinase Dsk1): involved in, IMP PMID:32062975

Further genes annotated to more specific terms (30):
apc11 apc5 ark1 bub1 bub3 cdc2 cek1 cut23 cut9 dis2 dma1 dnt1 hhp2 klp5 klp6 mad1 mad2 mad3 mph1 par1 par2 plo1 sds22 sds23 skp1
slp1 spc7 SPOM_SPAC6B12.13 ubc11 ubc4

GO term: regulation of mitotic nuclear division
Any process that modulates the frequency, rate or extent of mitosis.
Identifier: GO:0007088
Synonyms: regulation of mitosis
Parent terms: is a regulation of mitotic cell cycle; is a regulation of cell cycle process; is a regulation of nuclear division
Regulates: regulates mitotic nuclear division
Child terms with annotated genes: negative regulation of mitotic nuclear division (13); positive regulation of mitotic nuclear division (19); regulation of mitotic cell cycle spindle assembly checkpoint (10)
